SMYD3 (SET and MYND domain containing 3)
Homo sapiens, ChEA3 tissue library, hematopoietic

Content: genes co-expressed with the factor in samples of this tissue

Co-expressed genes (300):
RP11-170L3.2 RP11-299A16.1 RP11-697E23.1 CYP46A4P RP3-450M14.1 CTD-2593A12.2 POM121L12 RP11-323K10.1 NDUFC1 ZCCHC13 SSU72L3 ZNRF2P3 RP11-655M14.14 RP11-307N16.7 KRTAP20-3 ACSBG2 OR4M1 MSANTD2P1 RP11-517B11.6 MIPEPP2 OR2A3P RP11-737F10.1 OR4A49P ABCB9 MAGEB6
AC009161.1 NRN1 TRAV18 VDAC1P9 RP11-19G24.2 RNGTTP1 SAA4 HSFY1P1 APOOP3 RP3-389A20.5 WARS2P1 RP11-1109M24.12 SGIP1 RP11-170N16.1 DBIL5P2 MTND4P27 SEPTIN14P1 RP4-614C10.4 KRT126P RP11-144C9.1 ERVV-2 ADH7 AC007875.2 AC104389.31 CH17-140K24.8
WFDC13 RP11-346C16.2 OR4D5 RP11-100G15.10 MTND4P28 KIF14 RP11-101E19.8 AC130360.8 USP37 GSTA7P RP1-186E20.1 OR2A4 RP11-20I6.1 AC026369.1 CHCHD6 RP13-492C18.1 H3P41 AL133247.3 IGKV3OR2-5 RP11-445P17.6 CTD-2358C21.2 TRAV9-1 CEP41 SLC2A10 RFKP2
CAV3 OFD1P18Y OBSL1 JMJD8 RP11-230C9.1 TRBV23OR9-2 PPIAP28 ZNF317P1 FAM53A RBMY1J DDX59 RP11-468N14.09 RPS2P39 SAPCD1 CNN2P6 HECW1 DEFA7P RP11-30P21.2 GSTK1 THAP12P8 RBMXL2 PDE1B RP11-174O3.1 TBX20 RP11-313I2.13
EIF1P3 BTN2A1 RP11-548K12.4 CDK15 TSSK1B AC068491.3 DNAH1 SIGLEC8 MIA3 SPATA32 ZNF749 RP11-340C20.3 NUS1P3 PLA2G12B MYH1 AC018892.9 SCML2P1 AL662852.1 AL929561.1 BX248413.1 CR388407.1 CR547123.1 CR933783.1 MTRES1 RPS3P6
AC105339.1 RP11-293D9.2 CCDC171 CTB-31N19.2 RPL18P11 MTCO1P25 CPT1C AL121578.7 RP11-56P9.11 OTOR GGT5 RCC2P1 CEP44 RTN2 CERS3 FAM135A PLCD4 TMEM98 CIR1P3 RPL7AP23 OR4C13 RBCK1 RP4-725K1.1 AC079809.2 OR8K5
ARL4AP2 FBXO38 EFCAB6 PTPN3 NCOR1P3 DUSP14 SLC5A6 OPCML RP11-1046B16.1 OR4C9P DYDC1 RP11-1E1.2 GAPDHP32 SACK1F SETMAR RP11-533F5.2 CLUHP3 GLYCTK RP11-331H13.1 PEX12 RP11-350D17.3 PEX5L ALG1 OXCT2P1 RP11-447H19.3
RP11-757O6.7 SDR42E1P3 OR1N2 ERVFRD-1 RP11-415I12.2 BIRC8 RP11-1378G18.1 FTH1P16 PCDHB6 TAOK3 OR1J4 AC018512.1 AC068831.11 RP11-973N13.5 GAPDHP31 GEMIN5 AC114755.3 IGHVIV-44-1 HCG22 MRPL21 AL138706.1 CALR4P HSPA8P19 CDKL2 XXBAC-BPG111L9.8
MTND4P8 RPS2P1 CFAP69 RP11-14K2.1 PGGT1BP2 TPRXL DND1 RP11-609L3.2 SPDYE22P TBC1D3P2 ALX4 ANKFN1 AC005822.1 TRBV23-1 AFM MTCYBP9 GABRA4 OR14L1 ERN2 MROH3P DSG4 DHDDS POTEM LINC00265-2P MLF1
ZMYND10 ATP5MC1P5 CCDC14 RPL6P21 CASP10 OR10A2 SYNRG CCKBR WASF2 APRT ST8SIA5 NPC1 WRAP73 AC104451.2 SLC25A6P2 RP11-10G15.4 NAA25 GATA2 EFCAB3 CTD-2611O12.6 CTB-47B11.1 PRKAA2 ATP5PBP2 ZIM2 RP3-399J4.1
PON3 PDE4DIP HMX3 TP53BP2 SLC5A12 GOLGA8J TSEN2 RP11-333A23.1 SULT6B1 DEFB4A FAM241B HMX2 P3H4 TRIP13 RP11-178C3.6 APOC2 UBQLN4P1 RP11-989E6.13 COL26A1 MRPS31P2 RPL19P1 ARL4AP1 LGALS8 ADAD1 RP11-356C4.6
ZNF860 RP11-216N21.1 RP11-325E14.2 ZNF807P RP13-279N23.2 ATCAY RPL21P42 TPT1P1 AZGP1P1 FNDC7 COX6A1P3 BTF3L4P3 RTN4IP1 CLPP TIMCCP1 MYBPH KIAA0319 GAPDHP2 MSNP1 RAB7B CTB-1I21.2 PITX1 KIRREL2 AL356806.3 GAPDHP16
